# MP_ABNORMAL_BILIARY_TRACT_MORPHOLOGY

Organism: Mus musculus
Source: MSigDB 2026.2.Mm, Mammalian Phenotype Ontology

any structural anomaly of the gall bladder or its bile ducts

Members (131):
Celf4, Coro1c, Cbx6, Traf6, Pctp, Gas2l2, Slc10a1, Ldlr, Akt1, Foxm1, Chuk, Pth1r, Sav1, Pex1, Hlx, Mybphl, Rpgrip1l, Acox2, Blvra, Cyp11a1, Map3k14, Sox7, Anks6, Tent4a, Xylt2,
Rbbp4, Lrrc17, C3, Spta1, Afdn, Cckar, Vti1b, Sh3pxd2a, Pdx1, Cand1, Rtn4rl1, Pebp1, Capza2, Stard4, Lztfl1, Acadl, Ank1, Actn4, Jun, Brd2, Trappc9, Pou2af2, Itch, Ndfip1, Rnf5,
Tnip1, Plcb4, Psph, Pex2, Jag1, Wwox, Apoc1, Gucy1b1, Ehbp1l1, Cdk5rap3, B9d1, Cys1, Dennd1a, Chd2, Sik3, Cyp2c70, Dnah11, Amacr, Asic3, Zmynd11, Abcd3, Hes1, Shisal1, Relb, Aim2,
Pzp, Cyp27a1, Thbs1, Sox17, Evc2, Bicc1, Pigg, Stard10, Ift88, Shh, Abcc2, Prmt7, Tprg1, Auts2, Rala, Arl3, Soat2, Notch2, Morc2a, Onecut1, Pon3, Ncf1, Muc1, Tent5c, Gm10851,
Lrrtm2, Foxf1, Pkd2, Klb, Slc15a5, Abcc12, Nr1h4, Abcb4, Neurl4, Slc27a5, Shank1, Rnf208, Syt1, Mks1, Cftr, Slc10a2, Sult1a1, Cyp7a1, Pkhd1, Gpbar1, Xpnpep1, Sox4, Jchain, Pkd1, Srrm1,
Tmcc2, Invs, Onecut2, Dzip1l, Frem1, 4930524B15Rik

Exact source: MP:0005083
